# abnormal enterocyte apoptosis

Organism: Mus musculus (genes given as human orthologs)
Source: Harmonizome dataset MPO Gene-Phenotype Associations
Set type: phenotype
Association: gene-phenotype associations from phenotyping studies of knockout mice
Measurement: association by various assays depending on phenotype

change in the timing or the number of enterocytes undergoing programmed cell death (Mammalian Phenotype Ontology, MP_0008884)

Genes (12):
- ESR2 (estrogen receptor 2)
- HPRT1 (hypoxanthine phosphoribosyltransferase 1)
- LEPR (leptin receptor)
- MAD2L2 (mitotic arrest deficient 2 like 2)
- MAP3K8 (mitogen-activated protein kinase kinase kinase 8)
- MUC2 (mucin 2, oligomeric mucus/gel-forming)
- NRIP1 (nuclear receptor interacting protein 1)
- RASA1 (RAS p21 protein activator 1)
- TERC (telomerase RNA component)
- TGFB2 (transforming growth factor beta 2)
- TGFB3 (transforming growth factor beta 3)
- TP53 (tumor protein p53)

Link: http://www.informatics.jax.org/searches/Phat.cgi?id=MP:0008884
